# Progenitor cell, Intestine

Organism: Mus musculus
Source: CellMarker 2.0
Tissue: Intestine
Condition: normal

Marker genes (2):
- Dpp4 (dipeptidylpeptidase 4): experiment (PMID 34662714)
- Nestin: experiment (PMID 33010250)

Cell Ontology: CL:0011026
Papers: Combinatorial Transcriptional Profiling of Mouse and Human Enteric Neurons Identifies Shared and Disparate Subtypes In Situ. Gastroenterology 2020 (PMID 33010250) | Dpp4+ interstitial progenitor cells contribute to basal and high fat diet-induced adipogenesis. Molecular metabolism 2021 (PMID 34662714)
